GO term: pigment accumulation
Species: Rattus norvegicus
Database: Gene Ontology annotations
Description: The aggregation of coloring matter in a particular location in an organism, tissue or cell, occurring in response to some external stimulus.
Identifier: GO:0043476
Synonyms: pigment accumulation in response to external stimulus
Parent terms: is a response to external stimulus; is a pigmentation
Child terms with annotated genes: cellular pigment accumulation (10)
Aspect: biological process
Evidence codes: ISO sequence orthology

Genes annotated directly (2):
- Ugt1a1 (UDP glucuronosyltransferase family 1 member A1): acts upstream of or within, ISO
- Abcc1 (ATP binding cassette subfamily C member 1): acts upstream of or within, ISO

Further genes annotated to more specific terms (10):
Ankrd27, Ap1g1, Ap1m1, Ap3d1, Bloc1s3, Bloc1s5, Bloc1s6, Cd63, Oca2, Rab38
